Organism: Rattus norvegicus
Source: Alliance of Genome Resources disease annotations
Evidence codes: IEA electronic annotation

Associated genes (1):
- Arhgef10l (Rho guanine nucleotide exchange factor 10 like): implicated via orthology, IEA based on ARHGEF10L (Hsa)

Disease: ovarian endometrial cancer
An ovary epithelial cancer that has material basis in the endometrium and is located in the ovary.
Identifier: DOID:6212
Synonyms: endometrioid neoplasm of ovary; malignant ovarian endometrioid tumor; ovarian endometrioid neoplasm
Parent terms: is a ovary epithelial cancer; is a female reproductive endometrioid cancer
